Set: PMC4470747 F1
Species: Homo sapiens
Database: Enrichr library PFOCR Pathways 2023
Study: PMC4470747
Set type: genes read from a pathway figure of a published paper
Resource: https://pfocr.wikipathways.org/

Genes (9):
IRF3 AGO2 TLR3 TRAF6 IRF7 TRIM25 TBK1 SARS1 MAVS
